Organism: Homo sapiens
Source: miEAA, MNDR precursor

microRNAs (5):
hsa-mir-132 hsa-mir-146a hsa-mir-155 hsa-mir-16-1 hsa-mir-223

microRNA set: Rheumatoid arthritis susceptibility
